Organism: Caenorhabditis elegans
Source: WormEnrichr library Coexpression Predicted GO Molecular Function 2018
Set type: genes predicted for the term from their co-expression with genes already linked to it

Genes (98):
- act-2 (Actin-2)
- ama-1 (DNA-directed RNA polymerase II subunit RPB1)
- ani-1 (Anillin-like protein 1)
- apc-1 (Anaphase-promoting complex subunit 1)
- apc-17 (Anaphase-promoting complex subunit 1)
- arid-1 (AT-rich interactive domain-containing protein arid-1)
- athp-2 (Bromodomain adjacent to zinc finger domain protein 1A)
- atm-1 (Serine/threonine-protein kinase ATM)
- bmk-1 (Kinesin-like protein)
- cam-1 (Tyrosine-protein kinase receptor cam-1)
- cbp-1 (Protein cbp-1)
- cdc-25.2 (M-phase inducer phosphatase;M-phase inducer phosphatase cdc-25.2)
- cdl-1 (Histone RNA hairpin-binding protein)
- ced-9 (Apoptosis regulator ced-9)
- chd-3 (Chromodomain-helicase-DNA-binding protein 3 homolog)
- cku-70 (Ku domain-containing protein)
- cmtr-1 (Cap-specific mRNA (nucleoside-2'-O-)-methyltransferase 1)
- cpsf-1 (Cleavage/polyadenylation specificity factor A subunit C-terminal domain-containing protein;putative cleavage and polyadenylation specificity factor subunit 1)
- cyk-4 (Rac GTPase-activating protein 1)
- dcap-2 (m7GpppN-mRNA hydrolase dcap-2)
- div-1 (DNA polymerase alpha subunit B)
- dsh-2 (DiSHevelled related)
- ergo-1 (Piwi domain-containing protein;Piwi-like protein ergo-1)
- F40F8.11 (NADAR domain-containing protein)
- fcd-2 (FANCD2)
- gcn-2 (Eukaryotic translation initiation factor 2-alpha kinase gcn-2)
- gip-1 (Gamma tubulin complex component protein N-terminal domain-containing protein;Gamma-tubulin complex component)
- glp-1 (glp-1/Notch intracellular domain)
- hda-1 (Histone deacetylase 1)
- him-1 (Structural maintenance of chromosomes protein 1)
- hira-1 (Protein HIRA;Protein HIRA-like C-terminal domain-containing protein)
- hmp-2 (Armadillo/beta-catenin-like repeat protein;Beta-catenin-like protein hmp-2)
- icp-1 (Inner centromere protein ARK-binding domain-containing protein)
- imb-2 (Importin N-terminal domain-containing protein)
- imb-3 (Importin N-terminal domain-containing protein)
- jmjd-2 (Lysine-specific demethylase 4)
- knl-1 (Outer kinetochore KNL1 complex subunit knl-1)
- lem-4 (Ankyrin repeat and LEM domain-containing protein 2 homolog)
- let-418 (Protein let-418)
- lex-1 (Tat-binding homolog 7)
- lin-35 (Retinoblastoma-like protein homolog lin-35)
- math-33 (Ubiquitin carboxyl-terminal hydrolase 7)
- mcm-10 (Protein MCM10 homolog)
- mep-1 (MOG interacting and ectopic P-granules protein 1)
- mes-4 (Histone-lysine N-methyltransferase mes-4)
- met-2 (Histone-lysine N-methyltransferase met-2)
- mre-11 (Double-strand break repair protein mre-11)
- mys-2 (Histone acetyltransferase)
- nfi-1 (Nuclear factor I family protein)
- npp-10 (Nuclear pore complex protein Nup98)
- npp-14 (Nuclear pore complex protein 14)
- npp-7 (RanBP2-type domain-containing protein)
- patr-1 (Protein PAT1 homolog 1)
- pcn-1 (Proliferating cell nuclear antigen)
- phf-10 (PHD finger protein 10;PHD-type domain-containing protein)
- pig-1 (Maternal embryonic leucine zipper kinase)
- plk-1 (Serine/threonine-protein kinase plk-1)
- pold-1 (DNA polymerase delta catalytic subunit)
- pole-1 (DNA polymerase epsilon catalytic subunit)
- prp-8 (Pre-mRNA-splicing factor 8 homolog)
- rcor-1 (REST corepressor rcor-1)
- rga-4 (Rho-GAP domain-containing protein)
- rgr-1 (Mediator of RNA polymerase II transcription subunit 14)
- rme-6 (Receptor-mediated endocytosis protein 6)
- rpa-1 (putative replication factor A 73 kDa subunit)
- rpb-2 (DNA-directed RNA polymerase II subunit RPB2)
- sam-10 (Single-stranded DNA-binding protein homolog sam-10)
- scc-1 (Sister chromatid cohesion protein 1)
- scc-3 (Cohesin subunit scc-3)
- set-16 (PHD-type domain-containing protein)
- set-2 (Histone-lysine N-methyltransferase set-2)
- set-26 (Histone-lysine N-methyltransferase set-26)
- sftb-1 (Splicing factor 3B subunit 1 domain-containing protein)
- sin-3 (Paired amphipathic helix protein sin-3)
- smgl-2 (ATP-dependent RNA helicase DHX34)
- snrp-200 (U5 small nuclear ribonucleoprotein 200 kDa helicase)
- src-1 (Tyrosine protein-kinase src-1)
- srgp-1 (Rho-GAP domain-containing protein)
- ssl-1 (Helicase ssl-1)
- swsn-2.2 (SWI/SNF chromatin-remodeling accessory subunit 2)
- T16G12.6 (Exportin-T)
- taf-1 (Bromo domain-containing protein;Transcription initiation factor TFIID subunit 1)
- taf-6.2 (TAF6 C-terminal HEAT repeat domain-containing protein)
- tba-1 (Tubulin alpha chain)
- tba-2 (Tubulin alpha-2 chain)
- tbb-1 (Tubulin beta chain)
- teg-4 (Splicing factor 3B subunit 3)
- tim-1 (Protein timeless homolog)
- tlf-1 (TATA box-binding protein-like 1)
- tlk-1 (Protein kinase domain-containing protein;Serine/threonine-protein kinase tousled-like 1)
- trr-1 (Transcription-associated protein 1)
- ubq-1 (Ubiquitin-related)
- unc-71 (Disintegrin and metalloproteinase domain-containing protein unc-71)
- vab-1 (Ephrin receptor 1)
- wnk-1 (Serine/threonine-protein kinase WNK)
- zen-4 (Kinesin-like protein)
- zyg-12 (Zygote defective protein 12)
- zyg-9 (Zygote defective protein 9)

Set: double-stranded RNA binding (GO:0003725)
